Set: BL3463 (CASC5)
Species: Homo sapiens
Database: Harmonizome dataset NURSA Protein Complexes
Set type: protein complex
Association: protein-protein complex associations by identification of protein in complex recovered using IP-MS
Measurement: protein complex by immuno-precipitation followed by mass spectrometry

Genes (246):
TUBA1B SAMD4B RUVBL1 HNRNPR TRIM21 DDB1 TRRAP PARP1 SF3B2 FIP1L1 TKT SNRNP200 NDEL1 RIF1 ELOC SMARCC2 SP1 TBL1XR1 WARS1 RBM25 PCBP2 ALDOA HSPD1 POLR1A NRF1
LRRFIP1 TRIM28 SEPTIN7 IRF2BP2 SF3B1 SNRPD1 HSPA5 FHL2 PTPN11 EPRS1 ACTL6A IQGAP1 MSH2 EFTUD2 LRRFIP2 RAD50 HLTF TUBB4B EEF1G IRF2BP1 ILF2 RAVER1 SMC2 TCP1 NDRG1
RBBP4 PDCD10 NOLC1 TUBB RFC1 MACF1 LMNA EIF4A1 ANLN NUP153 DSN1 DDX46 TUBB7P MPDZ H2AC8 ZFR MAD1L1 H2AC7 HNRNPA1 PCBP1 HSPA8 RCOR1 FAM107B ZWINT KLF5
FLG2 ASXL2 GAPDH MDC1 RACGAP1 STXBP4 SLC39A6 NONO SEPTIN9 AFG2A CGGBP1 ZMYND8 NUMA1 PRKDC ZNF638 HCFC1 AARS1 NSL1 PTBP1 RBM39 PRPF8 ADAR PKM PRPF40A RFC2
MRGBP ALYREF GTF3C1 TUBA1C AFG2B CD163 HSPA1L TBC1D5 MRTFB DDX39A CDC42BPA NUDC KPNB1 TAF10 SPTBN1 TUBB6 HNRNPA0 PLOD3 HSP90AA1 LDHA CCT8 TOP2B GTF3C5 ELAVL1 PSMD2
DDX17 SF3B3 ZNF687 ANXA2 S100A9 WDR82 RFX7 H2BC10 YWHAB SEPTIN2 DDX52 VIM LOC100130283 CSNK2A1 TBL3 NUP107 ARHGEF2 CRBN TARDBP SRRM2 TCOF1 EEF1A2 TOP2A HSPA9 CCT5
PSMC2 CSTA RPS8 PHGDH PNO1 GTF2I HNRNPF JUP TUBA3E NCOR1 DDX5 IRF2BPL AIP GOLGA1 KIF2C UBTF MATR3 NPM1 RPRD2 FLII FNBP4 PDIA6 TPI1 YWHAZ EIF4A3
RUVBL2 CCAR2 HSPA1B DMAP1 KIFC1 HSP90AB1 WRNIP1 EEF1A1 SFPQ RFC4 SIN3A ACTB DSP PMF1 KNL1 TBC1D15 POLR1C TANC2 MYL12A ACTG1 ENO1 STRN API5 HNRNPM HNRNPH2
RPS3 TPR HSPA6 ORC1 UBR5 SNRPD3 KIF23 TERF2IP RBMXL1 CCT6A TMPO HNRNPK FUS NDE1 HSP90B1 HNRNPUL2 HSPA2 GTF3C2 KHDRBS1 ACTG2 MAGED2 RPS27A PPIA HNRNPU SNRPA1
ARFGAP3 TRIP13 CARM1 PAICS SNRPD2 PUF60 HRNR UBA52 BAP1 FOXK1 TUBB2A POLR1G ACTC1 CDC5L EWSR1 ARFGAP2 MKI67 CCT7 APPL1 SPTAN1 HSPB1
